MP:0012138 decreased forebrain size
Mus musculus, Enrichr library MGI Mammalian Phenotype 2017

Set type: genes associated with a phenotype

Genes (16):
- Akap13 (A kinase anchor protein 13)
- Cep63 (centrosomal protein 63)
- Cnbp (cellular nucleic acid binding protein)
- Cripto (cripto, EGF-CFC family member)
- Csnk2a1 (casein kinase 2, alpha 1 polypeptide)
- Dkk1 (dickkopf WNT signaling pathway inhibitor 1)
- Dync2li1 (dynein cytoplasmic 2 light intermediate chain 1)
- Hhex (hematopoietically expressed homeobox)
- Kif20b (kinesin family member 20B)
- Lias (lipoic acid synthetase)
- Otx2 (orthodenticle homeobox 2)
- Pak1ip1 (PAK1 interacting protein 1)
- Pdpk1 (3-phosphoinositide dependent protein kinase 1)
- Six3 (sine oculis-related homeobox 3)
- Tcf7l1 (transcription factor 7 like 1 (T cell specific, HMG box))
- Tmem67 (transmembrane protein 67)
